cellular response to laminar fluid shear stress
Bos taurus, Gene Ontology annotations

Any process that results in a change in state or activity of a cell (in terms of movement, secretion, enzyme production, gene expression, etc.) as a result of a laminar fluid shear stress stimulus. Laminar fluid flow is the force acting on an object in a system where the fluid is moving across a solid surface in parallel layers.

Identifier: GO:0071499
Parent terms: is a response to laminar fluid shear stress; is a cellular response to fluid shear stress
Aspect: biological process
Evidence codes: IEA electronic annotation; IMP mutant phenotype; ISS sequence or structural similarity

Genes annotated directly (2):
- NOS3 (nitric oxide synthase 3): involved in, IMP (occurs in aortic endothelial cell) PMID:21106532
- XBP1 (X-box binding protein 1): involved in, ISS

Genes annotated directly: involved in, IEA (5):
ASS1, NFE2L2, KLF2, KLF4, MAPK7
